voltage-gated calcium channel activity involved in AV node cell action potential
Homo sapiens, miEAA, miRPathDB GO Molecular function mature

microRNAs (2):
- hsa-miR-4755-5p
- hsa-miR-5006-3p
